# Ventricular arrhythmia

Organism: Homo sapiens
Source: Human Phenotype Ontology gene annotations

Genes with this phenotype in their diseases (45):
- LMNA (lamin A/C): Autosomal semi-dominant severe lipodystrophic laminopathy (ORPHA:280365, very rare); Familial dilated cardiomyopathy with conduction defect due to LMNA mutation (ORPHA:300751, occasional); Emery-Dreifuss muscular dystrophy 2, autosomal dominant (OMIM:181350, 6/18); 1 more
- KCNJ2 (potassium inwardly rectifying channel subfamily J member 2): Congenital short QT syndrome (ORPHA:51083, occasional); Andersen-Tawil syndrome (ORPHA:37553, frequent)
- SCNN1A (sodium channel epithelial 1 subunit alpha): Brugada syndrome (ORPHA:130, very rare)
- RAF1 (Raf-1 proto-oncogene, serine/threonine kinase): dilated cardiomyopathy 1NN (OMIM:615916, 5/10)
- DSC2 (desmocollin 2): arrhythmogenic right ventricular dysplasia 11 (OMIM:610476)
- HCN4 (hyperpolarization activated cyclic nucleotide gated potassium channel 4): Brugada syndrome (ORPHA:130, very rare)
- CACNA2D1 (calcium voltage-gated channel auxiliary subunit alpha2delta 1): Brugada syndrome (ORPHA:130, very rare); Congenital short QT syndrome (ORPHA:51083, occasional)
- RANGRF (RAN guanine nucleotide release factor): Brugada syndrome (ORPHA:130, very rare)
- TRPM4 (transient receptor potential cation channel subfamily M member 4): Brugada syndrome (ORPHA:130, very rare)
- PIGA (phosphatidylinositol glycan anchor biosynthesis class A): multiple congenital anomalies-hypotonia-seizures syndrome 2 (OMIM:300868, 1/1)
- CDH23 (cadherin related 23): TSH-secreting pituitary adenoma (ORPHA:91347, occasional)
- DSG2 (desmoglein 2): arrhythmogenic right ventricular dysplasia 10 (OMIM:610193, 8/8)
- KCNJ5 (potassium inwardly rectifying channel subfamily J member 5): Andersen-Tawil syndrome (ORPHA:37553, frequent)
- POLG (DNA polymerase gamma, catalytic subunit): Autosomal dominant progressive external ophthalmoplegia (ORPHA:254892, occasional)
- SCN1B (sodium voltage-gated channel beta subunit 1): Brugada syndrome (ORPHA:130, very rare)
- KCNJ8 (potassium inwardly rectifying channel subfamily J member 8): Brugada syndrome (ORPHA:130, very rare)
- DTNA (dystrobrevin alpha): left ventricular noncompaction 1 (OMIM:604169)
- SEMA3A (semaphorin 3A): Brugada syndrome (ORPHA:130, very rare)
- PLN (phospholamban): dilated cardiomyopathy 1P (OMIM:609909)
- CAV3 (caveolin 3): long QT syndrome 9 (OMIM:611818)
- TWNK (twinkle mtDNA helicase): Autosomal dominant progressive external ophthalmoplegia (ORPHA:254892, occasional)
- LDB3 (LIM domain binding 3): dilated cardiomyopathy 1C (OMIM:601493, occasional)
- KCNE5 (potassium voltage-gated channel subfamily E regulatory subunit 5): Brugada syndrome (ORPHA:130, very rare)
- KCND3 (potassium voltage-gated channel subfamily D member 3): Brugada syndrome (ORPHA:130, very rare)
- CACNA1C (calcium voltage-gated channel subunit alpha1 C): Brugada syndrome (ORPHA:130, very rare); Brugada syndrome 3 (OMIM:611875)
- RRM2B (ribonucleotide reductase regulatory TP53 inducible subunit M2B): Autosomal dominant progressive external ophthalmoplegia (ORPHA:254892, occasional)
- SLC4A3 (solute carrier family 4 member 3): Congenital short QT syndrome (ORPHA:51083, occasional)
- KCNH2 (potassium voltage-gated channel subfamily H member 2): Congenital short QT syndrome (ORPHA:51083, occasional)
- SLMAP (sarcolemma associated protein): Brugada syndrome (ORPHA:130, very rare)
- CACNB2 (calcium voltage-gated channel auxiliary subunit beta 2): Brugada syndrome (ORPHA:130, very rare)
- AKAP9 (A-kinase anchoring protein 9): Brugada syndrome (ORPHA:130, very rare)
- SLC25A4 (solute carrier family 25 member 4): Autosomal dominant progressive external ophthalmoplegia (ORPHA:254892, occasional)
- KCNQ1 (potassium voltage-gated channel subfamily Q member 1): Congenital short QT syndrome (ORPHA:51083, occasional)
- SCN10A (sodium voltage-gated channel alpha subunit 10): Brugada syndrome (ORPHA:130, very rare)
- SCN3B (sodium voltage-gated channel beta subunit 3): Brugada syndrome (ORPHA:130, very rare)
- KCNE3 (potassium voltage-gated channel subfamily E regulatory subunit 3): Brugada syndrome (ORPHA:130, very rare)
- PKP2 (plakophilin 2): Brugada syndrome (ORPHA:130, very rare)
- JUP (junction plakoglobin): Naxos disease (OMIM:601214); arrhythmogenic right ventricular dysplasia 12 (OMIM:611528, 3/3)
- GPD1L (glycerol-3-phosphate dehydrogenase 1 like): Brugada syndrome (ORPHA:130, very rare)
- ACTC1 (actin alpha cardiac muscle 1): dilated cardiomyopathy 1R (OMIM:613424, occasional)
- ACTB (actin beta): ACTB-associated syndromic thrombocytopenia (OMIM:620475, 1/1)
- SCN2B (sodium voltage-gated channel beta subunit 2): Brugada syndrome (ORPHA:130, very rare)
- SCN5A (sodium voltage-gated channel alpha subunit 5): Brugada syndrome (ORPHA:130, very rare)
- POLG2 (DNA polymerase gamma 2, accessory subunit): Autosomal dominant progressive external ophthalmoplegia (ORPHA:254892, occasional)
- ABCC9 (ATP binding cassette subfamily C member 9): Brugada syndrome (ORPHA:130, very rare)

Genes in whose patients this phenotype was looked for and not seen (1):
- MYH7 (myosin heavy chain 7): dilated cardiomyopathy 1S (OMIM:613426, 0/4)

Further genes annotated to more specific terms (93):
TOR1AIP1, TNNI3K, CLCNKB, MT-ND2, DEPDC5, MT-TS2, MT-CO2, MT-TL2, COX18, MRPS14, MT-TS1, MYZAP, TANGO2, VEZF1, MT-TW, TCAP, JAG2, MYL3, GYG1, RYR2, MT-CO1, MT-TK, MT-TL1, GAA, TNNI3,
ATP1A3, MT-ATP6, KCNJ18, NPPA, CALM2, TSC1, FHL1, MT-ND6, DHCR7, MT-TF, CDH2, ACADVL, SLC12A3, MT-ND1, KCNE2, TRDN, GJA5, GTPBP3, SYNE1, EMD, CACNA1S, MT-CYB, NDUFAF1, SNTA1, MYBPC3,
FNIP1, MT-ND4L, SGO1, PPP1R13L, ALPK3, DPP6, MTO1, MT-TH, BAG5, CALM1, DNAJC30, PRKAG2, MT-ND4, MT-TV, MTFMT, LAMP2, CASQ2, GABRA3, DSP, MT-TC, TMEM43, TSC2, IFNG, DOHH, KCNE1,
POPDC2, SLC25A20, MT-CO3, MT-TQ, TNNC1, NAA10, ALG10B, NDUFB11, NDUFS2, MT-ND5, NFIX, CNBP, TECRL, MYL2, BMP2, GNB5, RYR1, SYNE2

Identifier: HP:0004308
Synonyms: Ventricular arrhythmias
Parent terms: is a Arrhythmia
Child terms with annotated genes: Ventricular fibrillation (55); Torsade de pointes (13); Ventricular preexcitation (42); Ventricular escape rhythm (11); Premature ventricular contraction (36)
